trigeminal nerve disease
Mus musculus, Alliance of Genome Resources disease annotations

Diseases of the trigeminal nerve or its nuclei, which are located in the pons and medulla. The nerve is composed of three divisions: ophthalmic, maxillary, and mandibular, which provide sensory innervation to structures of the face, sinuses, and portions of the cranial vault. The mandibular nerve also innervates muscles of mastication. Clinical features include loss of facial and intra-oral sensation and weakness of jaw closure. Common conditions affecting the nerve include brain stem ischemia, INFRATENTORIAL NEOPLASMS, and TRIGEMINAL NEURALGIA.

Identifier: DOID:561
Synonyms: cranial nerve V diseases; Fifth Cranial Nerve Diseases; Idiopathic Trigeminal Neuropathy; Raeder Paratrigeminal Syndrome; trigeminal nerve diseases; Trigeminal Nerve Disorder
Parent terms: is a facial neuralgia; is a cranial nerve disease
Child terms with annotated genes: trigeminal neuralgia (5)
Evidence codes: IEA electronic annotation

Associated genes (1):
- Trp53 (transformation related protein 53): marker via orthology, IEA based on Tp53 (Rno)

Further genes annotated to more specific terms (5):
Ntrk2, Bdnf, Cdk5, Gabrg1, Cdk5r1
